GO term: kinase activity
Species: Nakaseomyces glabratus CBS 138
Database: Gene Ontology annotations
Description: Catalysis of the transfer of a phosphate group, usually from ATP, to a substrate molecule.
Identifier: GO:0016301
Synonyms: phosphokinase activity
Parent terms: is a transferase activity, transferring phosphorus-containing groups
Child terms with annotated genes: lipid kinase activity (4); NAD+ kinase activity (1); dephospho-CoA kinase activity (1); hydroxyethylthiazole kinase activity (1); protein kinase activity (106); shikimate kinase activity (1); pyridoxal kinase activity (2); carbohydrate kinase activity (9); amino acid kinase activity (2); nucleobase-containing compound kinase activity (4); inositol phosphate kinase activity (1)
Aspect: molecular function
Evidence codes: IEA electronic annotation

Genes annotated directly: enables, IEA (21):
ADO1, CAGL0B01727g, CAGL0C00473g, CAGL0D04378g, CAGL0E00759g, CAGL0E03916g, CAGL0F00495g, CAGL0G02519g, CAGL0G09339g, CAGL0H01441g, CAGL0H04609g, CAGL0I05654g, CAGL0J08140g, CAGL0K00517g, CAGL0K05995g, CAGL0K11297g, CAGL0L04554g, CAGL0L08228g, CAGL0M06589g, PRO1, STT4

Further genes annotated to more specific terms (129):
CAGL0C02893g, ADK1, KSS1, CAGL0L11594g, CAGL0M13541g, PBS2, CAGL0H10208g, PKH2, CKA2, VPS15, CAGL0I03300g, CAGL0J11308g, CAGL0I09504g, CAGL0M11396g, CAGL0H03553g, SLT2, CAGL0H10318g, CAGL0J05082g, CAGL0G02607g, FUS3, PHO85, CAGL0B01925g, CAGL0A04829g, CAGL0K10384g, CAGL0E05720g,
MKK1, CAGL0H09152g, CAGL0H06259g, CAGL0B04147g, YAK1, CAGL0H00979g, CAGL0M00682g, CAGL0K07458g, CAGL0M11484g, CAGL0I09812g, CAGL0M08404g, CAGL0M03729g, CAGL0M08360g, CAGL0L12650g, CAGL0L07810g, CAGL0K12496g, CAGL0F00913g, CAGL0J05940g, STE20, CAGL0I04422g, HOG1, CAGL0J03872g, CAGL0K01815g, CAGL0B04301g, CAGL0B03509g,
CAGL0K04301g, SKY1, CAGL0K10604g, CAGL0H08019g, CAGL0I05390g, VIP1, CAGL0F00649g, CAGL0I08899g, CAGL0F03707g, CAGL0G02893g, CAGL0L11902g, CBK1, CAGL0K11990g, CAGL0M10725g, THI6, CAGL0D06600g, CAGL0D01694g, CAGL0M09361g, YGK3, CAGL0K01617g, RAD53, GCN2, CAGL0K02299g, CAGL0K09086g, YPD1,
CAGL0E02145g, BCK1, CAGL0K11550g, CAGL0H01639g, CAGL0F03311g, CAGL0J03432g, CAGL0D02244g, HOM6, CAGL0G03047g, CAGL0I05698g, CAGL0F05335g, CAGL0K11275g, CAGL0L06820g, CAGL0B00726g, CAGL0G05720g, IRE1, CAGL0D01100g, CAGL0F09075g, FBP26, CAGL0M10153g, VPS34, CAGL0F04741g, CAGL0I06248g, CKA1, CAGL0E01529g,
CAGL0K05709g, CAGL0I03498g, CAGL0G09020g, CAGL0M02519g, YPK2, SLN1, CAGL0C05005g, CAGL0L09867g, CAGL0F08415g, CAGL0G01716g, ATG1, CAGL0K02167g, SSK2, STE11, CAGL0K00693g, CAGL0I08349g, CAGL0H03245g, CAGL0G01100g, SNF1, CAGL0M08316g, CAGL0D02002g, CAGL0G06138g, CAGL0F05555g, CAGL0J04972g, CAGL0H07535g,
CAGL0K01661g, CAGL0K06479g, CAGL0M02299g, CAGL0M13167g
